Relations of Homo sapiens HNRNPH1 in curated interaction databases, through Pathway Commons (part 2 of 2)

HNRNPH1 interacts with MTF1 (BioGRID) [PMID 28416769]; MTNR1A (IntAct/BioGRID) [PMID 26514267]; MTPN (BioGRID) [PMID 26760575]; MVD (BioGRID) [PMID 26760575]; MXRA8 (BioGRID) [PMID 26760575]; MYADM (BioGRID) [PMID 26760575]; MYBBP1A (BioGRID) [PMID 26760575]; MYC (BioGRID) [PMID 29467282, 35013218, 36424410]; MYCN (BioGRID) [PMID 35013218]; MYH11 (BioGRID) [PMID 26760575]; MYL12A (IntAct) [PMID 15047060]; MYL6 (IntAct) [PMID 15047060]; MYPOP (IntAct/BioGRID) [PMID 32296183]; MYSM1 (BioGRID) [PMID 17707232]; MZF1 (BioGRID) [PMID 26760575]; MZT2B (BioGRID) [PMID 26760575]; N4BP3 (BioGRID) [PMID 26760575]; NAA40 (BioGRID) [PMID 33916271]; NAA50 (BioGRID) [PMID 26760575]; NAB1 (BioGRID) [PMID 26760575]; NAGK (IntAct/BioGRID) [PMID 28514442, 33961781]; NAMPT (BioGRID) [PMID 26344197]; NAP1L1 (IntAct) [PMID 24502978]; NAP1L4 (BioGRID) [PMID 26760575]; NASP (BioGRID) [PMID 26760575].
HNRNPH1 interacts with NAT8L (BioGRID) [PMID 26760575]; NBL1 (BioGRID) [PMID 26760575]; NCAPG2 (BioGRID) [PMID 26760575]; NCBP1 (IntAct/BioGRID/HPRD) [PMID 9111328, 32960270, 35271311]; NCBP2 (IntAct/BioGRID/HPRD) [PMID 9111328, 32960270]; NCBP3 (IntAct) [PMID 32960270]; NCK1 (BioGRID) [PMID 26760575]; NCKAP1 (BioGRID) [PMID 26760575]; NCKIPSD (BioGRID) [PMID 26760575]; NCL (IntAct/BioGRID) [PMID 15047060, 26760575, 35831314]; NDN (BioGRID) [PMID 32529326]; NDRG1 (IntAct/BioGRID/HPRD) [PMID 17220478]; NDRG2 (BioGRID) [PMID 26760575]; NDRG4 (BioGRID) [PMID 26760575]; NDUFB2 (BioGRID) [PMID 26760575]; NDUFS6 (BioGRID) [PMID 26760575]; NEAT1 (BioGRID) [PMID 26760575]; NEDD4L (BioGRID) [PMID 26760575]; NEDD8 (IntAct/BioGRID) [PMID 21145461]; NEK2 (BioGRID) [PMID 29863498]; NEK4 (IntAct/BioGRID) [PMID 25798074]; NEURL1B (BioGRID) [PMID 26760575]; NFATC2IP (BioGRID) [PMID 26760575]; NFE2L1 (BioGRID) [PMID 26760575]; NFIX (BioGRID) [PMID 26760575].
HNRNPH1 interacts with NFKB1 (IntAct) [PMID 25609649]; NFKBID (IntAct/BioGRID) [PMID 32296183]; NFX1 (BioGRID) [PMID 17267499]; NHP2 (BioGRID) [PMID 26760575]; NHS (BioGRID) [PMID 26760575]; NIBAN2 (BioGRID) [PMID 26760575]; NIPBL (BioGRID) [PMID 31010829]; NKRF (BioGRID) [PMID 35271311]; NLGN1 (IntAct) [PMID 24502978]; NLRP7 (BioGRID) [PMID 33838681]; NME1 (BioGRID) [PMID 26760575]; NME4 (BioGRID) [PMID 26760575]; NME7 (BioGRID) [PMID 26760575]; NMRAL1 (BioGRID) [PMID 31796584]; NOC2L (BioGRID) [PMID 26760575]; NOL3 (BioGRID) [PMID 26760575]; NOLC1 (IntAct) [PMID 24502978]; NONO (BioGRID) [PMID 35271311]; NORAD (BioGRID) [PMID 26760575]; NOTCH2NLA (BioGRID) [PMID 26760575]; NPM1 (IntAct/BioGRID) [PMID 15047060, 21822216, 24502978]; NPR2 (BioGRID) [PMID 26760575]; NPR3 (BioGRID) [PMID 26760575]; NR2C2 (BioGRID) [PMID 30463901]; NR2F1 (BioGRID) [PMID 26760575].
HNRNPH1 interacts with NR4A1 (BioGRID) [PMID 33087562]; NRF1 (BioGRID) [PMID 26760575]; NSUN2 (BioGRID) [PMID 26760575, 35831314]; NSUN5P2 (IntAct) [PMID 24502978]; NT5C2 (BioGRID) [PMID 26760575]; NT5DC3 (BioGRID) [PMID 26760575]; NTF4 (BioGRID) [PMID 26760575]; NTN3 (BioGRID) [PMID 26760575]; NTRK1 (BioGRID) [PMID 25921289]; NUB1 (BioGRID) [PMID 26760575]; NUCKS1 (BioGRID) [PMID 26760575]; NUDCD2 (BioGRID) [PMID 32665550]; NUDT1 (BioGRID) [PMID 26760575]; NUDT16L1 (IntAct/BioGRID) [PMID 32296183, 35271311]; NUDT3 (BioGRID) [PMID 26760575]; NUFIP2 (IntAct) [PMID 26184334]; NUP205 (IntAct) [PMID 24502978]; NUP58 (BioGRID) [PMID 22939629]; NUPR1 (BioGRID) [PMID 32780723]; NUS1 (BioGRID) [PMID 26760575]; NUTM2A (BioGRID) [PMID 26760575]; NUTM2D (BioGRID) [PMID 26760575]; OAZ1 (BioGRID) [PMID 26760575]; OBSCN (BioGRID) [PMID 26760575]; OBSL1 (BioGRID) [PMID 24711643].
HNRNPH1 interacts with OGA (BioGRID) [PMID 26760575]; OGFR (BioGRID) [PMID 26760575]; OGT (BioGRID) [PMID 32994395]; OIP5-AS1 (BioGRID) [PMID 26760575]; OLA1 (BioGRID) [PMID 26760575]; OLMALINC (BioGRID) [PMID 26760575]; ORC2 (BioGRID) [PMID 26760575]; ORMDL3 (BioGRID) [PMID 26760575]; OTUD7A (BioGRID) [PMID 26760575]; OTUD7B (BioGRID) [PMID 26760575]; OXER1 (IntAct/BioGRID) [PMID 32296183]; OXSR1 (BioGRID) [PMID 26760575]; P2RY6 (BioGRID) [PMID 26760575]; PABIR3 (BioGRID) [PMID 26760575]; PABPC1 (IntAct/BioGRID) [PMID 26184334, 35831314]; PABPC3 (IntAct) [PMID 26184334]; PABPC4 (IntAct/BioGRID) [PMID 26184334, 35831314]; PABPN1 (BioGRID) [PMID 26760575]; PACSIN3 (BioGRID) [PMID 26760575]; PALS2 (BioGRID) [PMID 26760575]; PAN2 (BioGRID) [PMID 23398456]; PAN3 (BioGRID) [PMID 26760575]; PAQR7 (BioGRID) [PMID 26760575]; PARP1 (BioGRID) [PMID 24140708]; PARP8 (BioGRID) [PMID 26760575].
HNRNPH1 interacts with PATZ1 (IntAct/BioGRID) [PMID 32296183]; PAWR (BioGRID) [PMID 26760575]; PAXIP1 (BioGRID) [PMID 26760575]; PBLD (BioGRID) [PMID 26760575]; PBX2 (BioGRID) [PMID 26760575]; PBX4 (BioGRID) [PMID 26760575]; PCAT1 (BioGRID) [PMID 31903119]; PCBP1 (BioGRID) [PMID 35102251, 35831314]; PCCA (BioGRID) [PMID 26760575]; PCDH7 (BioGRID) [PMID 36762613]; PCF11 (BioGRID) [PMID 26760575]; PCMTD1 (BioGRID) [PMID 26760575]; PCNP (BioGRID) [PMID 26760575]; PDAP1 (BioGRID) [PMID 26760575]; PDCD11 (BioGRID) [PMID 26760575]; PDCD6 (BioGRID) [PMID 26344197]; PDIA3 (BioGRID) [PMID 26760575]; PDIA5 (BioGRID) [PMID 26760575]; PDLIM2 (BioGRID) [PMID 26760575]; PDS5A (BioGRID) [PMID 31010829]; PEBP1 (BioGRID) [PMID 26760575]; PEG10 (BioGRID) [PMID 22863883]; PEX5 (IntAct/BioGRID) [PMID 26760575, 32296183]; PFDN6 (BioGRID) [PMID 26760575]; PFKFB2 (BioGRID) [PMID 26760575].
HNRNPH1 interacts with PFKFB3 (BioGRID) [PMID 26760575]; PFN2 (BioGRID) [PMID 26760575]; PGD (BioGRID) [PMID 26760575]; PGGHG (BioGRID) [PMID 26760575]; PGRMC1 (BioGRID) [PMID 22939629]; PHB1 (IntAct/BioGRID) [PMID 15047060, 27025967]; PHF10 (BioGRID) [PMID 26760575]; PHF14 (BioGRID) [PMID 35271311]; PHYKPL (BioGRID) [PMID 26760575]; PIAS4 (BioGRID) [PMID 26760575]; PICALM (BioGRID) [PMID 26760575]; PIF1 (BioGRID) [PMID 26760575]; PIGR (BioGRID) [PMID 34638806]; PIH1D1 (BioGRID) [PMID 26760575, 28515276]; PIK3C2B (BioGRID) [PMID 26760575]; PILRB (BioGRID) [PMID 26760575]; PIN1 (BioGRID) [PMID 16055720, 26760575]; PIN4 (BioGRID) [PMID 26760575]; PINK1 (BioGRID) [PMID 31300519]; PIP4K2B (BioGRID) [PMID 26760575]; PIP5K1A (BioGRID) [PMID 26760575]; PITPNA (BioGRID) [PMID 26760575]; PITPNM3 (BioGRID) [PMID 26760575]; PKDCC (BioGRID) [PMID 26760575]; PKP4 (BioGRID) [PMID 26760575].
HNRNPH1 interacts with PLAC4 (BioGRID) [PMID 26760575]; PLBD2 (BioGRID) [PMID 35271311]; PLEKHA2 (BioGRID) [PMID 26760575]; PLEKHA4 (BioGRID) [PMID 31091453]; PLEKHA6 (BioGRID) [PMID 26760575]; PLEKHG6 (BioGRID) [PMID 26760575]; PLOD1 (IntAct/BioGRID) [PMID 28514442, 33961781, 35271311]; PLOD2 (BioGRID) [PMID 35271311]; PLOD3 (BioGRID) [PMID 33961781, 35271311]; PLS3 (BioGRID) [PMID 35831314]; PNPLA3 (BioGRID) [PMID 26760575]; POC1A (BioGRID) [PMID 26760575]; POLR1B (BioGRID) [PMID 35271311]; POLR1C (IntAct/BioGRID) [PMID 32296183]; POLR2J2 (BioGRID) [PMID 26760575]; POLR2J3 (BioGRID) [PMID 26760575]; POMT1 (BioGRID) [PMID 26760575]; POU2F1 (BioGRID) [PMID 26760575, 27465491]; PPA1 (BioGRID) [PMID 35831314]; PPARG (BioGRID) [PMID 30699358]; PPIE (BioGRID) [PMID 27684187]; PPIH (BioGRID) [PMID 26760575]; PPIP5K1 (BioGRID) [PMID 26760575]; PPM1F (BioGRID) [PMID 26760575]; PPP1CB (BioGRID) [PMID 26760575].
HNRNPH1 interacts with PPP1CC (BioGRID) [PMID 26760575]; PPP1R14C (BioGRID) [PMID 26760575]; PPP1R15A (IntAct) [PMID 29109149]; PPP1R21 (BioGRID) [PMID 26760575]; PPP1R37 (BioGRID) [PMID 26760575]; PPP1R3E (BioGRID) [PMID 26760575]; PPP1R8 (BioGRID) [PMID 26760575]; PPP2CA (BioGRID) [PMID 22863883]; PPP2CB (BioGRID) [PMID 26760575]; PPP2R2B (IntAct) [PMID 19156129]; PPP2R2C (BioGRID) [PMID 26760575]; PPP3CA (BioGRID) [PMID 22863883]; PPT1 (BioGRID) [PMID 26217791]; PPT2-EGFL8 (BioGRID) [PMID 26760575]; PRAME (BioGRID) [PMID 22912744]; PRELID3A (BioGRID) [PMID 26760575]; PRELID3B (BioGRID) [PMID 26760575]; PRKAB2 (IntAct) [PMID 24625528]; PRKD2 (BioGRID) [PMID 30652415]; PRKDC (IntAct) [PMID 24502978]; PRKN (IntAct/BioGRID) [PMID 24244333, 25959826, 32929329, 35256949, 35509820]; PRMT1 (BioGRID) [PMID 26760575, 34728620, 35271311]; PRMT5 (BioGRID) [PMID 28977470, 35271311]; PRNP (BioGRID) [PMID 36543142]; PRPF19 (BioGRID) [PMID 26760575].
HNRNPH1 interacts with PRPF38B (BioGRID) [PMID 26760575]; PRPF8 (BioGRID) [PMID 28515276]; PRPS1 (BioGRID) [PMID 26760575]; PRR34 (BioGRID) [PMID 26760575]; PRR7 (BioGRID) [PMID 26760575]; PRSS21 (BioGRID) [PMID 26760575]; PSMD11 (BioGRID) [PMID 26760575]; PSMD14 (BioGRID) [PMID 30745168]; PSMD9 (BioGRID) [PMID 22863883]; PSME3 (BioGRID) [PMID 26760575]; PSME4 (BioGRID) [PMID 26760575]; PSMG1 (BioGRID) [PMID 26760575]; PSORS1C3 (BioGRID) [PMID 26760575]; PTBP1 (BioGRID/HPRD) [PMID 11003644, 35831314]; PTBP3 (IntAct) [PMID 22575643]; PTGES3L-AARSD1 (BioGRID) [PMID 26760575]; PTGFRN (BioGRID) [PMID 26760575]; PTOV1 (BioGRID) [PMID 26760575]; PTPA (BioGRID) [PMID 26760575]; PTPN11 (BioGRID) [PMID 26760575]; PTPRD (BioGRID) [PMID 26760575]; PTPRJ (BioGRID) [PMID 26760575]; PUM1 (BioGRID) [PMID 26760575]; PUM2 (BioGRID) [PMID 26760575]; PUS1 (BioGRID) [PMID 26760575].
HNRNPH1 interacts with PWP2 (IntAct/BioGRID) [PMID 24502978, 26760575]; PYCR1 (BioGRID) [PMID 35271311]; PYCR2 (BioGRID) [PMID 35271311]; PYGO2 (BioGRID) [PMID 26760575]; QARS1 (BioGRID) [PMID 35831314]; RAB11FIP3 (BioGRID) [PMID 26760575]; RAB13 (BioGRID) [PMID 26760575]; RAB15 (BioGRID) [PMID 26760575]; RAB1A (IntAct/BioGRID) [PMID 24502978, 35831314]; RAB31 (BioGRID) [PMID 26760575]; RAB35 (BioGRID) [PMID 26760575]; RAB3GAP1 (BioGRID) [PMID 26760575]; RAB3IP (BioGRID) [PMID 26760575]; RAB4B-EGLN2 (BioGRID) [PMID 26760575]; RAB5C (BioGRID) [PMID 22939629]; RAB5IF (BioGRID) [PMID 26760575]; RACK1 (IntAct) [PMID 15047060]; RAD23B (BioGRID) [PMID 26760575]; RAD51D (BioGRID) [PMID 26760575]; RALGPS2 (BioGRID) [PMID 26760575]; RALY (IntAct/BioGRID) [PMID 22365833, 22939629, 24502978, 35831314]; RALYL (IntAct) [PMID 24502978]; RAMAC (IntAct/BioGRID) [PMID 32296183]; RAN (IntAct/BioGRID) [PMID 15047060, 35831314]; RANBP1 (BioGRID) [PMID 26760575].
HNRNPH1 interacts with RANBP2 (BioGRID) [PMID 22939629]; RANBP9 (BioGRID) [PMID 35271311]; RANGAP1 (BioGRID) [PMID 26760575]; RARA (BioGRID) [PMID 21822216]; RARS1 (BioGRID) [PMID 35831314]; RASA1 (BioGRID) [PMID 26760575]; RAX (BioGRID) [PMID 26760575]; RBBP7 (BioGRID) [PMID 26760575]; RBFOX2 (IntAct/BioGRID) [PMID 26760575, 32296183]; RBM14 (BioGRID) [PMID 22939629, 26760575]; RBM14-RBM4 (BioGRID) [PMID 26760575]; RBM25 (BioGRID) [PMID 26760575]; RBM27 (BioGRID) [PMID 26760575]; RBM38 (IntAct/BioGRID) [PMID 32296183]; RBM39 (BioGRID) [PMID 28302793]; RBM4 (BioGRID) [PMID 22939629]; RBM45 (IntAct/BioGRID) [PMID 26979993]; RBM6 (BioGRID) [PMID 26760575]; RBM7 (BioGRID) [PMID 35271311]; RBMS1 (BioGRID) [PMID 26760575]; RBMX (IntAct/BioGRID) [PMID 22939629, 26184334]; RBPJ (BioGRID) [PMID 26760575]; RBX1 (BioGRID) [PMID 30349055, 35831314]; RC3H1 (BioGRID) [PMID 30209976]; RC3H2 (BioGRID) [PMID 30209976].
HNRNPH1 interacts with RCC1 (BioGRID) [PMID 26760575]; RCC2 (BioGRID) [PMID 26760575]; RCHY1 (BioGRID) [PMID 34091597]; RECQL4 (BioGRID) [PMID 29229926]; REL (IntAct) [PMID 14743216]; RELT (BioGRID) [PMID 26760575]; RFC2 (BioGRID) [PMID 26760575]; RFLNA (BioGRID) [PMID 26760575]; RFTN1 (BioGRID) [PMID 26760575]; RHEB (BioGRID) [PMID 26760575]; RHOB (BioGRID) [PMID 26760575]; RHOU (BioGRID) [PMID 26760575]; RHOV (BioGRID) [PMID 26760575]; RIC1 (IntAct) [PMID 24502978]; RILPL1 (BioGRID) [PMID 26760575]; RIMKLB (BioGRID) [PMID 26760575]; RIN3 (BioGRID) [PMID 32552912]; RING1 (BioGRID) [PMID 26760575]; RIOK1 (BioGRID) [PMID 21081503]; RIPK3 (IntAct) [PMID 14743216]; RNASEH1 (BioGRID) [PMID 26760575]; RND3 (BioGRID) [PMID 26760575]; RNF113A (BioGRID) [PMID 35819319]; RNF121 (BioGRID) [PMID 26760575]; RNF123 (BioGRID) [PMID 29676528].
HNRNPH1 interacts with RNF145 (BioGRID) [PMID 26760575]; RNF220 (BioGRID) [PMID 26760575]; RNF31 (BioGRID) [PMID 27545878]; RNF4 (IntAct/BioGRID) [PMID 32296183]; RNF43 (BioGRID) [PMID 35676246]; RPA1 (BioGRID) [PMID 24332808]; RPA2 (BioGRID) [PMID 24332808]; RPA3 (BioGRID) [PMID 24332808]; RPL11 (IntAct) [PMID 15047060]; RPL14 (BioGRID) [PMID 35271311]; RPL18 (IntAct) [PMID 15047060]; RPL22 (IntAct) [PMID 15047060]; RPL27A (BioGRID) [PMID 26760575]; RPL29 (IntAct) [PMID 26184334]; RPL38 (BioGRID) [PMID 35271311]; RPL41 (BioGRID) [PMID 26760575]; RPL7 (IntAct) [PMID 15047060, 26184334]; RPL7A (IntAct) [PMID 15047060]; RPLP0 (IntAct) [PMID 15047060]; RPLP1 (IntAct/BioGRID) [PMID 15047060, 35271311]; RPS10 (IntAct) [PMID 15047060]; RPS10-NUDT3 (BioGRID) [PMID 26760575]; RPS12 (IntAct) [PMID 15047060]; RPS13 (IntAct) [PMID 15047060]; RPS18 (IntAct) [PMID 15047060].
HNRNPH1 interacts with RPS19 (IntAct) [PMID 15047060]; RPS24 (IntAct) [PMID 15047060]; RPS27 (BioGRID) [PMID 35271311]; RPS27A (IntAct) [PMID 24502978]; RPS3 (IntAct) [PMID 26184334]; RPS3A (IntAct) [PMID 15047060]; RPS4X (IntAct/BioGRID) [PMID 15047060, 35271311]; RPS6KA3 (BioGRID) [PMID 26344197, 26760575]; RPS6KL1 (BioGRID) [PMID 26760575]; RPS7 (IntAct) [PMID 15047060]; RPS8 (IntAct) [PMID 15047060]; RPS9 (IntAct) [PMID 15047060]; RPSA (IntAct) [PMID 15047060]; RRBP1 (BioGRID) [PMID 26760575]; RRM2 (BioGRID) [PMID 26760575]; RRP1B (IntAct) [PMID 20926688]; RRP7A (BioGRID) [PMID 26760575]; RRS1 (BioGRID) [PMID 26760575]; RTCA (BioGRID) [PMID 26344197]; RTCB (BioGRID) [PMID 26344197]; RTEL1-TNFRSF6B (BioGRID) [PMID 26760575]; RTL10 (BioGRID) [PMID 26760575]; RTN4RL1 (BioGRID) [PMID 26760575]; RUFY1 (BioGRID) [PMID 36282215]; RUNX1 (BioGRID) [PMID 26760575, 28533407].
HNRNPH1 interacts with RUSC1-AS1 (BioGRID) [PMID 26760575]; SACS (BioGRID) [PMID 35271311]; SAE1 (BioGRID) [PMID 26760575]; SAMD11 (BioGRID) [PMID 26760575]; SAMD4A (BioGRID) [PMID 26760575]; SAP30BP (BioGRID) [PMID 26760575]; SAR1A (BioGRID) [PMID 26760575]; SAR1B (BioGRID) [PMID 26344197]; SART1 (BioGRID) [PMID 26760575]; SAXO4 (IntAct/BioGRID) [PMID 32296183]; SCARNA17 (BioGRID) [PMID 26760575]; SCARNA22 (BioGRID) [PMID 22751105]; SCD (BioGRID) [PMID 26760575]; SCOC (BioGRID) [PMID 26344197]; SCUBE3 (BioGRID) [PMID 26760575]; SDC4 (BioGRID) [PMID 26760575]; SDCBP2-AS1 (BioGRID) [PMID 26760575]; SDE2 (BioGRID) [PMID 26760575]; SDHC (BioGRID) [PMID 26760575]; SEC14L1 (BioGRID) [PMID 26760575]; SEC14L2 (BioGRID) [PMID 26760575]; SELENOH (BioGRID) [PMID 26760575]; SELENOW (BioGRID) [PMID 26760575]; SENP3 (BioGRID) [PMID 26760575]; SENP3-EIF4A1 (BioGRID) [PMID 26760575].
HNRNPH1 interacts with SEPTIN7 (BioGRID) [PMID 26760575]; SERBP1 (BioGRID) [PMID 26760575]; SERGEF (BioGRID) [PMID 26760575]; SERHL (BioGRID) [PMID 26760575]; SERINC1 (BioGRID) [PMID 26760575]; SERINC2 (BioGRID) [PMID 26760575]; SERPINB9P1 (BioGRID) [PMID 26760575]; SERPINH1 (BioGRID) [PMID 26760575]; SET (BioGRID) [PMID 26760575]; SETX (IntAct) [PMID 29725819]; SF1 (IntAct/BioGRID) [PMID 22365833]; SF3B2 (BioGRID) [PMID 35831314]; SF3B3 (IntAct) [PMID 24502978]; SF3B4 (IntAct/BioGRID) [PMID 22365833]; SFPQ (BioGRID) [PMID 26760575, 35271311]; SFXN5 (BioGRID) [PMID 26760575]; SGCE (BioGRID) [PMID 26760575]; SH3PXD2A (BioGRID) [PMID 26760575]; SH3TC1 (BioGRID) [PMID 26760575]; SHC1 (BioGRID) [PMID 19380743]; SHLD2 (BioGRID) [PMID 26760575]; SIK1 (BioGRID) [PMID 26760575]; SIRT6 (BioGRID) [PMID 24169447, 34244565]; SKOR1 (IntAct) [PMID 24502978]; SLC12A3 (BioGRID) [PMID 26760575].
HNRNPH1 interacts with SLC12A4 (BioGRID) [PMID 26760575]; SLC12A9 (BioGRID) [PMID 26760575]; SLC16A3 (BioGRID) [PMID 26760575]; SLC1A1 (BioGRID) [PMID 26760575]; SLC25A37 (BioGRID) [PMID 26760575]; SLC25A5 (IntAct) [PMID 24502978]; SLC27A1 (BioGRID) [PMID 26760575]; SLC29A4 (BioGRID) [PMID 26760575]; SLC35F3 (BioGRID) [PMID 26760575]; SLC39A1 (BioGRID) [PMID 26760575]; SLC39A11 (BioGRID) [PMID 26760575]; SLC39A7 (BioGRID) [PMID 26760575]; SLC44A2 (BioGRID) [PMID 26760575]; SLC7A5P2 (BioGRID) [PMID 26760575]; SLC7A6 (BioGRID) [PMID 26760575]; SLC9A3 (BioGRID) [PMID 26760575]; SLCO1A2 (BioGRID) [PMID 26760575]; SLFNL1 (BioGRID) [PMID 26760575]; SLFNL1-AS1 (BioGRID) [PMID 26760575]; SLX9 (BioGRID) [PMID 26760575]; SMAD6 (BioGRID) [PMID 26760575]; SMARCAD1 (BioGRID) [PMID 21549307]; SMARCD3 (BioGRID) [PMID 26760575]; SMC1A (BioGRID) [PMID 31010829]; SMC3 (BioGRID) [PMID 31010829].
HNRNPH1 interacts with SMN1 (IntAct/BioGRID) [PMID 19928837]; SMN2 (IntAct/BioGRID) [PMID 19928837]; SMOC1 (BioGRID) [PMID 26760575]; SMOX (BioGRID) [PMID 26760575]; SMU1 (BioGRID) [PMID 37689310]; SMUG1 (BioGRID) [PMID 26760575]; SMURF1 (BioGRID) [PMID 23184937]; SNAI1 (BioGRID) [PMID 29331416]; SNCA (BioGRID) [PMID 26760575]; SNHG12 (BioGRID) [PMID 26760575]; SNHG3 (BioGRID) [PMID 26760575]; SNHG32 (BioGRID) [PMID 26760575]; SNHG4 (BioGRID) [PMID 26760575]; SNHG8 (BioGRID) [PMID 26760575]; SNIP1 (BioGRID) [PMID 30404004]; SNN (BioGRID) [PMID 26760575]; SNORA6 (BioGRID) [PMID 26760575]; SNORA61 (BioGRID) [PMID 26760575]; SNORD35B (BioGRID) [PMID 26760575]; SNORD43 (BioGRID) [PMID 26760575]; SNORD88B (BioGRID) [PMID 26760575]; SNRNP40 (BioGRID) [PMID 37689310]; SNRNP70 (BioGRID) [PMID 22939629, 26760575, 29802200]; SNRPB (IntAct/BioGRID) [PMID 32296183]; SNRPC (IntAct/BioGRID) [PMID 32296183].
HNRNPH1 interacts with SNRPD3 (IntAct/BioGRID) [PMID 26184334, 26760575]; SNW1 (IntAct/BioGRID) [PMID 20467437, 35831314]; SNX12 (BioGRID) [PMID 26760575]; SP3 (BioGRID) [PMID 26760575]; SPATS2 (BioGRID) [PMID 26760575]; SPCS2 (BioGRID) [PMID 26760575]; SPDL1 (BioGRID) [PMID 30258100]; SPG21 (IntAct/BioGRID) [PMID 32296183]; SPIN1 (BioGRID) [PMID 26760575]; SPNS2 (BioGRID) [PMID 26760575]; SPOP (BioGRID) [PMID 32905556]; SPRN (BioGRID) [PMID 26760575]; SPRTN (BioGRID) [PMID 33567341]; SPTBN4 (BioGRID) [PMID 26760575]; SPTSSA (BioGRID) [PMID 26760575]; SREK1 (BioGRID/HPRD) [PMID 14559993]; SRF (BioGRID) [PMID 26760575]; SRP19 (BioGRID) [PMID 26760575]; SRPK1 (BioGRID) [PMID 26760575, 35831314]; SRRM2 (IntAct/BioGRID) [PMID 16159877, 22939629, 26184334]; SRRM3 (BioGRID) [PMID 26760575]; SRSF1 (BioGRID) [PMID 26760575]; SRSF4 (BioGRID) [PMID 26760575]; SRSF5 (BioGRID) [PMID 26760575]; SRSF6 (BioGRID) [PMID 26760575].
HNRNPH1 interacts with SS18L1 (BioGRID) [PMID 26760575]; SSBP3 (BioGRID) [PMID 26760575]; SSRP1 (IntAct) [PMID 15047060]; ST20 (BioGRID) [PMID 26760575]; ST20-AS1 (BioGRID) [PMID 26760575]; ST3GAL2 (BioGRID) [PMID 26760575]; ST3GAL3 (BioGRID) [PMID 26760575]; ST3GAL4 (BioGRID) [PMID 26760575]; ST6GALNAC6 (BioGRID) [PMID 26760575]; STAG2 (BioGRID) [PMID 31010829]; STAT5A (BioGRID) [PMID 26760575]; STAU1 (BioGRID) [PMID 23125841, 35271311]; STIP1 (BioGRID) [PMID 33239621]; STK10 (BioGRID) [PMID 35831314]; STRBP (BioGRID) [PMID 35271311]; STX16 (BioGRID) [PMID 26760575]; STX16-NPEPL1 (BioGRID) [PMID 26760575]; STX18 (BioGRID) [PMID 26760575]; SUGCT (BioGRID) [PMID 26760575]; SUGT1 (BioGRID) [PMID 35831314]; SULT4A1 (BioGRID) [PMID 26760575]; SUMO2 (BioGRID) [PMID 19394292]; SUN2 (IntAct/BioGRID) [PMID 22555292, 26760575]; SURF1 (BioGRID) [PMID 26760575]; SURF6 (BioGRID) [PMID 26760575].
HNRNPH1 interacts with SV2B (BioGRID) [PMID 26760575]; SYDE1 (BioGRID) [PMID 26760575]; SYNCRIP (BioGRID) [PMID 17643375, 26760575, 35271311]; SYNGAP1 (BioGRID) [PMID 26760575]; SYNPO (BioGRID) [PMID 26760575]; SYT12 (BioGRID) [PMID 26760575]; SZRD1 (BioGRID) [PMID 26760575]; SZT2 (BioGRID) [PMID 26760575]; TAB2 (IntAct/BioGRID) [PMID 14743216, 26760575]; TAF1 (BioGRID) [PMID 26760575]; TAF15 (BioGRID) [PMID 26760575, 29884807, 35831314]; TAF1D (BioGRID) [PMID 26760575]; TAF5L (BioGRID) [PMID 26760575]; TANK (BioGRID) [PMID 35271311]; TAP2 (BioGRID) [PMID 26760575]; TARDBP (IntAct/BioGRID) [PMID 20020773, 26760575, 29725819, 32814053, 35831314]; TATDN1 (BioGRID) [PMID 26760575]; TATDN2 (BioGRID) [PMID 26760575]; TBX5 (BioGRID) [PMID 35182466]; TCEA2 (BioGRID) [PMID 26760575]; TCERG1 (BioGRID) [PMID 15456888]; TCF20 (BioGRID) [PMID 26760575]; TCIM (BioGRID) [PMID 26760575]; TEAD4 (BioGRID) [PMID 26760575]; TEDC1 (BioGRID) [PMID 26760575].
HNRNPH1 interacts with TEKT3 (IntAct/BioGRID) [PMID 32296183]; TEKT4 (IntAct/BioGRID) [PMID 32296183]; TEKTIP1 (BioGRID) [PMID 26760575]; TENT2 (BioGRID) [PMID 35271311]; TENT5C (BioGRID) [PMID 32963011]; TERF2 (BioGRID) [PMID 26760575]; TET2 (BioGRID) [PMID 29735542]; TEX101 (BioGRID) [PMID 26760575]; TGIF1 (BioGRID) [PMID 26760575]; TGIF2 (BioGRID) [PMID 26760575]; TGIF2-RAB5IF (BioGRID) [PMID 26760575]; THAP8 (BioGRID) [PMID 26760575]; THRB (BioGRID) [PMID 26760575]; TIMM13 (BioGRID) [PMID 26760575]; TKT (BioGRID) [PMID 26760575]; TLE3 (BioGRID) [PMID 37689310]; TLE5 (BioGRID) [PMID 26760575]; TM7SF2 (BioGRID) [PMID 26760575]; TM9SF3 (BioGRID) [PMID 26760575]; TMBIM1 (BioGRID) [PMID 26760575]; TMCC1 (BioGRID) [PMID 26760575]; TMED9 (BioGRID) [PMID 26760575]; TMEM129 (BioGRID) [PMID 26760575]; TMEM167A (BioGRID) [PMID 26760575]; TMEM181 (BioGRID) [PMID 26760575].
HNRNPH1 interacts with TMEM184A (BioGRID) [PMID 26760575]; TMEM214 (BioGRID) [PMID 26760575]; TMEM238 (BioGRID) [PMID 26760575]; TMEM242 (BioGRID) [PMID 26760575]; TMEM259 (BioGRID) [PMID 26760575]; TMEM30A (BioGRID) [PMID 26760575]; TMEM33 (BioGRID) [PMID 26760575]; TMEM37 (BioGRID) [PMID 26760575]; TMEM41B (BioGRID) [PMID 26760575]; TMEM9 (BioGRID) [PMID 26760575]; TMEM9B (BioGRID) [PMID 26760575]; TMF1 (IntAct) [PMID 24502978]; TMPO (BioGRID) [PMID 28902428]; TMPRSS9 (BioGRID) [PMID 26760575]; TMSB4X (BioGRID) [PMID 26760575]; TMUB1 (BioGRID) [PMID 26760575]; TNFAIP8L1 (BioGRID) [PMID 35152003]; TNFRSF12A (BioGRID) [PMID 26760575]; TNFRSF25 (BioGRID) [PMID 26760575]; TNFRSF6B (BioGRID) [PMID 26760575]; TNIP2 (BioGRID) [PMID 26760575, 27609421]; TNK2 (BioGRID) [PMID 26760575]; TNKS1BP1 (BioGRID) [PMID 26760575]; TNPO1 (IntAct/BioGRID) [PMID 15047060, 26760575, 35271311]; TNPO2 (BioGRID) [PMID 26760575].
HNRNPH1 interacts with TNPO3 (BioGRID) [PMID 22863883]; TNS2 (BioGRID) [PMID 26760575]; TOB1 (IntAct) [PMID 18377426]; TOM1L1 (IntAct/HPRD) [PMID 16169070]; TOMM20 (BioGRID) [PMID 26760575]; TOMT (BioGRID) [PMID 26760575]; TOR3A (BioGRID) [PMID 26760575]; TP53 (BioGRID) [PMID 23443559]; TPM4 (BioGRID) [PMID 26760575]; TPP1 (BioGRID) [PMID 22939629]; TPPP (BioGRID) [PMID 26760575]; TRA2A (BioGRID) [PMID 26760575]; TRA2B (BioGRID) [PMID 26760575, 35271311]; TRADD (BioGRID) [PMID 26760575]; TRAF2 (BioGRID) [PMID 26760575, 35271311]; TRAFD1 (BioGRID) [PMID 26760575]; TRIM11 (BioGRID) [PMID 26760575]; TRIM17 (BioGRID) [PMID 26760575]; TRIM25 (IntAct/BioGRID) [PMID 22810585, 29117863, 36611995]; TRIM26 (BioGRID) [PMID 26760575]; TRIM27 (BioGRID) [PMID 35271311]; TRIM28 (BioGRID) [PMID 29955894]; TRIM31 (BioGRID) [PMID 34650049]; TRIM37 (BioGRID) [PMID 33194618]; TRIM41 (BioGRID) [PMID 26760575].
HNRNPH1 interacts with TRIM50 (BioGRID) [PMID 28431233]; TRIM56 (BioGRID) [PMID 26760575]; TRIM6 (BioGRID) [PMID 31992359]; TRIM65 (BioGRID) [PMID 26760575]; TRIM67 (BioGRID) [PMID 36215168]; TRMT1L (BioGRID) [PMID 26760575]; TRPV1 (BioGRID) [PMID 26760575]; TSHZ2 (BioGRID) [PMID 26760575]; TSPAN15 (BioGRID) [PMID 26760575]; TSPAN4 (BioGRID) [PMID 26760575]; TSPAN9 (BioGRID) [PMID 26760575]; TSPYL2 (BioGRID) [PMID 26760575]; TSR1 (BioGRID) [PMID 26760575]; TSR2 (BioGRID) [PMID 26760575]; TTC7A (BioGRID) [PMID 26760575]; TUBA1A (IntAct) [PMID 15047060, 27291054]; TUBB (IntAct) [PMID 15047060]; TUBB3 (IntAct) [PMID 27291054]; TUBGCP3 (BioGRID) [PMID 23443559, 26760575]; TUG1 (BioGRID) [PMID 26760575]; TVP23C (BioGRID) [PMID 26760575]; TYK2 (IntAct/BioGRID) [PMID 25852190]; TYMP (BioGRID) [PMID 26760575]; U2AF1 (BioGRID) [PMID 26760575]; U2AF2 (BioGRID) [PMID 22939629, 26641092, 26760575].
HNRNPH1 interacts with UBAP2 (BioGRID) [PMID 26760575]; UBAP2L (BioGRID) [PMID 26760575]; UBASH3B (BioGRID) [PMID 24189400]; UBB (IntAct) [PMID 15047060]; UBC (BioGRID) [PMID 16196087]; UBE2B (BioGRID) [PMID 26760575]; UBE2D3 (BioGRID) [PMID 26760575]; UBE2E1 (BioGRID) [PMID 26760575]; UBE2J2 (BioGRID) [PMID 26760575]; UBE2K (BioGRID) [PMID 26760575]; UBE2M (BioGRID) [PMID 28581483]; UBE2N (BioGRID) [PMID 26760575]; UBE2O (BioGRID) [PMID 36273042]; UBE2Q1 (BioGRID) [PMID 26760575]; UBL4A (BioGRID) [PMID 23246001]; UBP1 (BioGRID) [PMID 26760575]; UBQLN1 (BioGRID) [PMID 26760575]; UBQLN2 (BioGRID) [PMID 30442662]; UCK2 (BioGRID) [PMID 26760575]; UFL1 (BioGRID) [PMID 32807901]; UGP2 (BioGRID) [PMID 26760575]; UHRF1 (BioGRID) [PMID 26760575]; UNC50 (BioGRID) [PMID 26760575]; UNK (BioGRID) [PMID 25737280]; UPF1 (BioGRID) [PMID 35271311, 35831314].
HNRNPH1 interacts with USP11 (BioGRID) [PMID 33567341]; USP12 (BioGRID) [PMID 26760575]; USP14 (BioGRID) [PMID 30425250]; USP7 (BioGRID) [PMID 22939629]; USP9X (BioGRID) [PMID 35271311]; VAMP1 (BioGRID) [PMID 26760575]; VAPB (BioGRID) [PMID 26760575]; VASP (BioGRID) [PMID 26760575]; VAV2 (BioGRID) [PMID 26760575]; VCAM1 (IntAct/BioGRID) [PMID 19738201, 22623428]; VCL (BIND) [PMID 15163412]; VCP (BioGRID) [PMID 23443559, 35562734, 36300783]; VDAC1 (IntAct) [PMID 15047060]; VDAC2 (IntAct) [PMID 15047060]; VDAC3 (IntAct) [PMID 15047060]; VEGFA (BioGRID) [PMID 26760575]; VGLL4 (BioGRID) [PMID 26760575]; VHL (BioGRID) [PMID 21942715, 26760575]; VIM (IntAct) [PMID 15047060]; VIRMA (BioGRID) [PMID 29507755]; VKORC1L1 (BioGRID) [PMID 26760575]; VSIR (BioGRID) [PMID 26760575]; VWA8 (BioGRID) [PMID 35271311]; WAPL (BioGRID) [PMID 31010829]; WARS1 (BioGRID) [PMID 35831314].
HNRNPH1 interacts with WASH2P (BioGRID) [PMID 26760575]; WASH3P (BioGRID) [PMID 26760575]; WDR20 (BioGRID) [PMID 26760575]; WDR26 (BioGRID) [PMID 35271311]; WDR27 (BioGRID) [PMID 26760575]; WDR45 (BioGRID) [PMID 26760575]; WDR5 (BioGRID) [PMID 26760575, 33022573]; WDR6 (BioGRID) [PMID 26760575]; WDR77 (BioGRID) [PMID 28977470, 35271311]; WDR82 (BioGRID) [PMID 26760575]; WEE2-AS1 (BioGRID) [PMID 36123327]; WLS (BioGRID) [PMID 26760575]; WNK1 (BioGRID) [PMID 26760575]; WRNIP1 (BioGRID) [PMID 26760575]; WTAP (IntAct/BioGRID) [PMID 29507755]; WTIP (BioGRID) [PMID 26760575]; WWC1 (BioGRID) [PMID 26760575]; WWC2 (BioGRID) [PMID 26760575]; WWOX (BioGRID) [PMID 26760575]; WWP1 (BioGRID) [PMID 26760575]; WWP2 (BioGRID) [PMID 31048545]; XPO1 (BioGRID) [PMID 26760575]; XRCC3 (BioGRID) [PMID 26760575]; XRN2 (BioGRID) [PMID 35271311]; XYLT2 (BioGRID) [PMID 26760575].
HNRNPH1 interacts with YAP1 (BioGRID) [PMID 26760575]; YBX1 (IntAct) [PMID 15047060]; YBX2 (BioGRID) [PMID 26760575]; YES1 (BioGRID) [PMID 22939629, 26760575]; YIPF2 (BioGRID) [PMID 26760575]; YIPF6 (BioGRID) [PMID 26760575]; YKT6 (BioGRID) [PMID 17643375, 26760575]; YLPM1 (BioGRID) [PMID 35271311]; YPEL3 (BioGRID) [PMID 32296183]; YTHDF2 (BioGRID) [PMID 17643375]; YWHAE (BioGRID) [PMID 26760575]; YWHAG (IntAct/BioGRID/HPRD) [PMID 15324660, 26760575]; YWHAQ (BioGRID) [PMID 15161933]; ZACN (BioGRID) [PMID 26760575]; ZBTB48 (BioGRID) [PMID 26760575]; ZBTB5 (BioGRID) [PMID 26760575]; ZBTB7A (BioGRID) [PMID 26446488, 26760575]; ZBTB7B (BioGRID) [PMID 26760575]; ZBTB8OS (BioGRID) [PMID 26760575]; ZC3H18 (BioGRID) [PMID 29298432]; ZCCHC17 (BioGRID) [PMID 26760575]; ZCCHC2 (BioGRID) [PMID 26760575]; ZCCHC8 (BioGRID) [PMID 35271311]; ZFAND3 (BioGRID) [PMID 26760575]; ZFR (BioGRID) [PMID 35271311].
HNRNPH1 interacts with ZFYVE21 (BioGRID) [PMID 20890123]; ZFYVE27 (BioGRID) [PMID 26760575]; ZMYM3 (BioGRID) [PMID 26760575]; ZNF146 (BioGRID) [PMID 26760575]; ZNF205 (BioGRID) [PMID 26760575]; ZNF212 (BioGRID) [PMID 26760575]; ZNF219 (BioGRID) [PMID 26760575]; ZNF326 (BioGRID) [PMID 26760575, 28977470, 35271311]; ZNF345 (BioGRID) [PMID 26760575]; ZNF37BP (BioGRID) [PMID 26760575]; ZNF445 (BioGRID) [PMID 26760575]; ZNF512B (BioGRID) [PMID 26760575]; ZNF598 (BioGRID) [PMID 28685749]; ZNF609 (BioGRID) [PMID 26760575]; ZNF664 (BioGRID) [PMID 26760575]; ZNF692 (BioGRID) [PMID 26760575]; ZNF740 (BioGRID) [PMID 26760575]; ZNF767P (BioGRID) [PMID 26760575]; ZNF789 (BioGRID) [PMID 26760575]; ZNF829 (BioGRID) [PMID 26760575]; ZRANB1 (BioGRID) [PMID 35944360]; ZSWIM6 (BioGRID) [PMID 26760575]; ZWINT (IntAct/BioGRID) [PMID 20360068]; ZYG11A (BioGRID) [PMID 26760575].
HNRNPH1 is in a complex with ALYREF (CORUM) [PMID 11991638]; AQR (CORUM) [PMID 11991638]; CACTIN (CORUM) [PMID 11991638]; CDC40 (CORUM) [PMID 11991638]; CDC5L (CORUM) [PMID 11991638]; CRNKL1 (CORUM) [PMID 11991638]; CWC15 (CORUM) [PMID 11991638]; CWC22 (CORUM) [PMID 11991638]; CWC27 (CORUM) [PMID 11991638]; DDX1 (CORUM) [PMID 15531877]; DDX17 (CORUM) [PMID 15531877, 17765891]; DDX23 (CORUM) [PMID 11991638]; DDX3X (CORUM) [PMID 15531877]; DDX41 (CORUM) [PMID 11991638]; DDX5 (CORUM) [PMID 11991638, 15531877, 17765891]; DGCR8 (CORUM) [PMID 15531877, 17765891]; DHX15 (CORUM) [PMID 15531877]; DHX35 (CORUM) [PMID 11991638]; DHX38 (CORUM) [PMID 11991638]; DHX8 (CORUM) [PMID 11991638]; DHX9 (CORUM) [PMID 17765891]; DROSHA (CORUM) [PMID 15531877]; EFTUD2 (CORUM) [PMID 11991638]; EIF4A3 (CORUM) [PMID 11991638]; ESS2 (CORUM) [PMID 11991638].
HNRNPH1 is in a complex with EWSR1 (CORUM) [PMID 15531877]; FRG1 (CORUM) [PMID 11991638]; FUS (CORUM) [PMID 15531877, 17765891]; GPATCH1 (CORUM) [PMID 11991638]; HNRNPA1 (CORUM) [PMID 11991638]; HNRNPA2B1 (CORUM) [PMID 11991638]; HNRNPA3 (CORUM) [PMID 11991638]; HNRNPC (CORUM) [PMID 11991638]; HNRNPDL (CORUM) [PMID 15531877]; HNRNPF (CORUM) [PMID 9858532, 11003644, 11991638]; HNRNPK (CORUM) [PMID 11991638]; HNRNPM (CORUM) [PMID 11991638, 15531877]; HNRNPR (CORUM) [PMID 11991638, 17765891]; HNRNPU (CORUM) [PMID 11991638, 15531877, 17765891]; HNRNPUL1 (CORUM) [PMID 15531877]; HSPA5 (CORUM) [PMID 17765891]; ILF2 (CORUM) [PMID 15531877]; ILF3 (CORUM) [PMID 15531877, 17765891]; ISY1 (CORUM) [PMID 11991638]; KHSRP (CORUM) [PMID 11003644]; LSM2 (CORUM) [PMID 11991638]; LSM3 (CORUM) [PMID 11991638]; MAGOH (CORUM) [PMID 11991638]; MTREX (CORUM) [PMID 11991638]; NCL (CORUM) [PMID 17765891].
HNRNPH1 is in a complex with PABPC1 (CORUM) [PMID 11991638]; PLRG1 (CORUM) [PMID 11991638]; PNN (CORUM) [PMID 11991638]; PPIE (CORUM) [PMID 11991638]; PPIL1 (CORUM) [PMID 11991638]; PPIL3 (CORUM) [PMID 11991638]; PPWD1 (CORUM) [PMID 11991638]; PRP4K (CORUM) [PMID 11991638]; PRPF19 (CORUM) [PMID 11991638]; PRPF6 (CORUM) [PMID 11991638]; PRPF8 (CORUM) [PMID 11991638]; PTBP1 (CORUM) [PMID 11003644]; PTBP2 (CORUM) [PMID 11003644]; RALY (CORUM) [PMID 11991638, 15531877]; RBM22 (CORUM) [PMID 11991638]; RBM8A (CORUM) [PMID 11991638]; RBMX (CORUM) [PMID 11991638]; SART1 (CORUM) [PMID 11991638]; SF3A1 (CORUM) [PMID 11991638]; SF3A2 (CORUM) [PMID 11991638]; SF3A3 (CORUM) [PMID 11991638]; SF3B1 (CORUM) [PMID 11991638]; SF3B2 (CORUM) [PMID 11991638]; SF3B3 (CORUM) [PMID 11991638]; SLU7 (CORUM) [PMID 11991638].
HNRNPH1 is in a complex with SNRNP200 (CORUM) [PMID 11991638]; SNRNP40 (CORUM) [PMID 11991638]; SNRPA1 (CORUM) [PMID 11991638]; SNRPB (CORUM) [PMID 11991638]; SNRPB2 (CORUM) [PMID 11991638]; SNRPD1 (CORUM) [PMID 11991638]; SNRPD2 (CORUM) [PMID 11991638]; SNRPD3 (CORUM) [PMID 11991638]; SNRPE (CORUM) [PMID 11991638]; SNRPF (CORUM) [PMID 11991638]; SNRPG (CORUM) [PMID 11991638]; SNW1 (CORUM) [PMID 11991638]; SRPK1 (CORUM) [PMID 15531877]; SRRM1 (CORUM) [PMID 11991638]; SRRM2 (CORUM) [PMID 11991638]; SRSF1 (CORUM) [PMID 11991638]; SYF2 (CORUM) [PMID 11991638]; SYNCRIP (CORUM) [PMID 11991638]; TAF15 (CORUM) [PMID 15531877]; TARDBP (CORUM) [PMID 15531877]; TFIP11 (CORUM) [PMID 11991638]; U2AF1 (CORUM) [PMID 11991638]; WDR83 (CORUM) [PMID 11991638]; XAB2 (CORUM) [PMID 11991638]; ZCCHC8 (CORUM) [PMID 11991638].